developmental and epileptic encephalopathy 83
Homo sapiens, Alliance of Genome Resources disease annotations

A developmental and epileptic encephalopathy characterized by onset in the first days or months of life of frequent, usually refractory, seizures and profoundly impaired development that has material basis in homozygous or compound heterozygous mutation in the UGP2 gene on chromosome 2p15.

Identifier: DOID:0112218
Synonyms: Barakat-Perenthaler syndrome; DEE83; early infantile epileptic encephalopathy 83; EIEE83
Parent terms: is a early infantile epileptic encephalopathy; is a autosomal recessive disease; is a developmental and epileptic encephalopathy
Evidence codes: IAGP association of genotype and phenotype

Associated genes (1):
- UGP2 (UDP-glucose pyrophosphorylase 2): implicated, IAGP
